Organism: Aspergillus nidulans FGSC A4
Source: Gene Ontology annotations
Aspect: biological process
Evidence codes: IBA biological aspect of ancestor; IEA electronic annotation; IMP mutant phenotype

Genes annotated directly (2):
- ANIA_08710 (putative chitin biosynthesis protein (Chs5)): involved in, IEA
- ANIA_05583 (protein aslA): acts upstream of or within, IMP PMID:25626364

Genes annotated directly: involved in, IBA; IEA (4):
- ANIA_05636 (protein trkA)
- ANIA_07250 (protein nha1)
- ANIA_08029 (protein trkB)
- ANIA_10136 (putative potassium transporter)

Genes annotated directly: involved in, IBA (4):
ANIA_04131, ANIA_01920, ANIA_05187, ANIA_05035

GO term: intracellular potassium ion homeostasis
A homeostatic process involved in the maintenance of a steady state level of potassium ions within a cell.
Identifier: GO:0030007
Synonyms: cellular potassium ion homeostasis
Parent terms: is a intracellular monoatomic cation homeostasis; is a potassium ion homeostasis
